Transcription factor: NANOG (Nanog homeobox)
Species: Homo sapiens
Database: ChEA3 tissue library, innate immunity
Content: genes co-expressed with the factor in samples of this tissue

Co-expressed genes (300):
NPFFR1 PLPP2 PKD1L2 GPLD1 FAM221A ZNF383 FBXL18 RP11-307A17.2 CYP4F8 SLC28A2 GCNT3 RP11-111M22.2 CHST6 WDR93 SPINK9 HSD17B2 CYP3A5 PCDHB1 HYKK GYG2P1 UBE2Q2P1 RHD RASSF6 CA5A RP11-153I24.5
ZNF835 ZNF891 NOS1 SCRG1 XPNPEP3 TRIM73 GGT6 OPRD1 AARD HERC2P8 TCF23 TRIM72 SCLY RASEF FAM228B ZNF850 HERC2P5 KLRD1 SLC36A2 MGAT4C MANSC1 SLC9A4 CTD-2521M24.4 KIR3DX1 MCF2L2
LRRC74B ADGRD2 TOGARAM2 GDPGP1 C4orf36 ZBTB8B CFAP221 SPIRE2 ALG14 CEACAM22P TMEM213 PGM5P2 PDE4C TSPAN10 RP11-586D19.1 SEC14L6 ZNF665 RPS6KA5 SAG MRPS17P1 PDZD7 AC009060.1 SPMIP5 ZNF527 RP11-628J14.1
CYB5R5 MS4A2 RP5-994D16.11 RP11-583F2.1 SLC27A5 C2orf81 PLA2R1 ZBTB8A USHBP1 GSTO2 CFAP74 AC073065.3 RP11-749H20.3 H2BC26 ARHGAP28 CLEC3A PRSS27 PGBD4 ZNF426 BCL2L15 TFAP4 EML6 ADAMTSL3 MOGAT3 CCNB3P1
NEK5 SLC25A45 SACK1F TMEM78 AP4S1 SPP2 GTF2IP7 RAD54L2 CFAP69 AC008686.1 DEPDC4 CA5B ART4 C2CD3 ZNF26 ONECUT3 SLC24A2 MYO15A MMS22L ADIPOQ CYP17A1 GNRHR2 SLC35E3 OR7D2 ZNF70
MORN3 MYH7B DRC8 ANKS4B C15orf40 EYS GEMIN6 GABPB2 ZNF321P RP5-1198O20.5 CATSPERG RNFT2 CCDC122 TYRO3 ADGRF1 ELAPOR1 TMEM212 ASB3 GTF2IRD2 IYD HNRNPA1P54 ZNF556 MYLK3 CTRC ZNF674
CCDC169 AC156455.2 ZC3H8 FUT1 OLA1P2 RP11-44D5.1 RP11-515E23.1 PTGES3L SHROOM4 C6orf132 WDR31 FOXL2NB ZNF774 METTL8 MPLKIP MYCBPAP PTCHD1 CFAP92 VDAC1P8 KLB CLDN4 CYP1A2 PCDHGA8 KCNJ14 WTIP
ZNF829 ETFBKMT DNAJC22 WFDC1 NR1I3 LINC02898 SPATA6L AC008132.13 ATP10B GUSBP3 AGBL4 EXPH5 TMEM116 AL023875.1 LRRC2 FBXO24 CHST12 ZNF788P RIMS2 IZUMO2 EFCAB3 GALR1 ZNF490 CACNA1D ANKRD30B
LRRC74BNL PPIAL4G LMOD3 ADAM32 ZNF396 CRX EFCAB11 C6orf141 MAB21L3 HTN3 POTEC ZBTB25 ASB8 RBM22P2 GSDMB PLIN5 SULT1B1 SLC3A1 RP5-1000K24.2 ERBB3 ASPA SLC13A5 FBXO48 FANCD2 TPD52L1
MARVELD2 UNC13C U2AF1L4 DENND2C PPP1R13L FRK DMAC2L POTEI KIAA2012 AFG2A MEIOC KCNJ6 RP11-77H9.1 ITGA10 IGSF9 CDKL5 TBC1D8B LETM2 TRMT9B C8orf34 KLF2P4 TRIML2 HTN1 WDPCP CFAP97D1
AC004813.1 REXO1L1P NMD3 CFAP54 LCTL XKR9 SLC15A1 FAM153B ZNF585B CDH15 DNAH2 AC073333.1 Z97634.3 PLEKHH2 SKINT1L RP11-229P13.2 MOBP ZNF19 NKAP MYO3B ZNF562 ZNF546 INGX LYPD5 FGF13
GLIPR1L2 MLANA CNKSR3 SYT12 EFCAB12 CNOT7 SHOX XRCC2 CRPPA KCNA7 SLC25A16 AC006509.7 KCNE4 RP11-154D6.2 ACSL6 ZNF440 RP11-38O23.4 STMND1 ADRA1A ZNF268 NOPCHAP1 SMIM31 RP11-382D8.5 HINFP MTO1
